Organism: Schizosaccharomyces pombe
Source: PomBase single-locus phenotype annotations

Genes whose perturbation gives this phenotype (2):
- plb1 (lysophospholipase 1): plb1-98 (amino_acid_mutation, Not assayed or wild type, Western blot assay) PMID:38424265
- ppr2 (PPR repeat-containing protein Ppr2): ppr2delta (deletion, Western blot assay) PMID:38499131

Phenotype: increased total protein level during vegetative growth
A cell phenotype observed in the vegetative growth phase of the life cycle in which the total amount of protein measured in a cell is higher than normal.
Identifier: FYPO:0006847
Synonyms: increased total protein content during vegetative growth
Parent terms: is a increased protein level during vegetative growth
